Organism: Homo sapiens
Source: miEAA, NPInter mature

microRNAs (17):
hsa-miR-141-3p, hsa-miR-149-3p, hsa-miR-185-3p, hsa-miR-19b-1-5p, hsa-miR-205-5p, hsa-miR-216a-3p, hsa-miR-3064-3p, hsa-miR-329-3p, hsa-miR-338-3p, hsa-miR-339-5p, hsa-miR-370-3p, hsa-miR-485-3p, hsa-miR-6504-3p, hsa-miR-665, hsa-miR-6884-5p, hsa-miR-744-3p, hsa-miR-874-3p

microRNA set: AL133458.1
